Disease: autosomal dominant nonsyndromic deafness 80
Species: Mus musculus
Database: Alliance of Genome Resources disease annotations
Description: An autosomal dominant nonsyndromic deafness characterized by congenital deafness associated with absent or malformed cochleae and eighth cranial nerves that has material basis in heterozygous mutation in the GREB1L gene on chromosome 18q11.
Identifier: DOID:0070602
Synonyms: autosomal dominant deafness 80; DFNA80; HEARING LOSS, AUTOSOMAL DOMINANT 80
Parent terms: is a autosomal dominant nonsyndromic deafness
Evidence codes: IEA electronic annotation

Associated genes (1):
- Greb1l (growth regulation by estrogen in breast cancer-like): implicated via orthology, IEA based on GREB1L (Hsa)
